Organism: Homo sapiens
Source: INOH, ConsensusPathDB

Genes (16):
- CYP7A1 (cytochrome P450 family 7 subfamily A member 1)
- DHCR7 (7-dehydrocholesterol reductase)
- FDFT1 (farnesyl-diphosphate farnesyltransferase 1)
- FDPS (farnesyl diphosphate synthase)
- GGPS1 (geranylgeranyl diphosphate synthase 1)
- HMGCR (3-hydroxy-3-methylglutaryl-CoA reductase)
- IDI1 (isopentenyl-diphosphate delta isomerase 1)
- IDI2 (isopentenyl-diphosphate delta isomerase 2)
- LSS (lanosterol synthase)
- MVD (mevalonate diphosphate decarboxylase)
- MVK (mevalonate kinase)
- PMVK (phosphomevalonate kinase)
- SC5D (sterol-C5-desaturase)
- SOAT1 (sterol O-acyltransferase 1)
- SOAT2 (sterol O-acyltransferase 2)
- SQLE (squalene epoxidase)

Pathway: Steroids metabolism
